Organism: Homo sapiens
Source: ChEA3 tissue library, breast
Content: genes co-expressed with the factor in samples of this tissue

Co-expressed genes (300):
ADH4, CYP1A2, CHRNA4, AGXT2, HRG, A1CF, SULT2A1, CYP2C9, DMGDH, SLC25A47, TTPA, TFR2, CYP4A11, CYP2B6, ABCB4, ABCG8, CYP8B1, MASP1, BHMT, UGT1A1, C3P1, ALDH8A1, PIPOX, CYP4A22, G6PC1,
SLC6A1, ASGR1, HJV, KNG1, AGXT, CYP2C18, A1BG, CYP2E1, ADH6, CFHR3, ITIH3, SDS, PAH, UPB1, MTTP, APOA2, SLC22A1, F11, BAAT, APOB, HAO2, APOF, CFHR1, PLG, ACSM2B,
C4BPA, SLC22A7, FETUB, APOH, FABP1, PRAP1, DPYS, NR1H4, HABP2, CFHR5, ITIH2, MTND4P20, CYP3A4, AFM, ASGR2, ITIH1, HAO1, C8A, C9, SLC2A2, CFHR2, KLKB1, RP11-468N14.3, ONECUT1, TTR,
AHSG, SERPINA7, SERPINC1, SLCO1B1, F13B, UGT2B7, HGFAC, VTN, CPN1, MAT1A, GC, SLC38A3, ANGPTL3, APOA5, APCS, RP4-608O15.3, APOC3, FTCD, FGL1, ALDOB, APOA1, AKR1C4, C8B, ALB, MBL2,
ADH1A, ACSM2A, CPB2, F2, ASPDH, SERPIND1, OTC, SLC17A2, UGT1A9, C5, CFHR4, PROC, APOA4, UGT2B10, F9, FGA, CYP2C8, GSTA2, SLC17A1, RP11-407N17.3, IGFALS, AMBP, ITIH4, RP1-81D8.4, SRD5A2,
UGT1A4, TM6SF2, ACOT12, ADH1C, ETNPPL, C6, GCGR, CLRN3, GDF2, PON1, RTP3, PCK1, SLC38A4, SLC27A5, SERPINF2, CREB3L3, UGT2B15, PLGLA, AC254560.1, HSD17B6, SARDH, CRYAA, ACSM5, INHBC, AADAC,
RDH16, HP, SLC10A1, PKLR, SLC39A5, CH507-152C13.3, OIT3, ART4, CYP4F2, CYP2D6, FGG, FGB, FMO3, HPX, HAL, USH2A, SERPINA10, SVOP, PROZ, GYS2, SERPINA11, SLC47A1, SCLY, BCO2, APOC2,
GCKR, CYP2A13, ATCAY, CRX, YWHAQP5, LECT2, FYTTD1P1, HAAO, PLGLB2, GMNC, CPN2, AKR1D1, SLC51A, SLC7A14, CYP4F3, RND2, CYP2C19, HPR, SLC6A12, DUOX2, RP11-445P17.6, UGT1A3, IYD, HAPLN4, ORM1,
MASP2, NR1I2, ABCB11, SMLR1, ABCC6, PPP1R3G, RP11-400G3.5, TDO2, FGD5P1, HNF1B, PNPLA3, OGDHL, LRRC36, MAN1C1, SLC30A10, TM4SF5, SERPINA4, HSD17B13, C2, ALG14, SLC36A2, C4BPB, AC009963.3, GOLGA6L22, APOC4-APOC2,
ZNF568, SLC28A1, CD5L, FOXD4L4, SLC29A4P2, INS, TFDP2, UGT2B27P, OR7E117P, AC005281.1, F12, ENPP7, SHBG, CA5A, HNF1A, KIR3DX1, APOM, ANGPTL6, FLT3LG, MIR9-1HG, MLIP, ARID3B, PZP, NOS1, GLYATL1,
GJB1, GEMIN8P2, GNMT, AC016991.1, RP11-169L17.3, EFCAB11, MOGAT2, CYP3A5, IL5RA, FBXO48, DRAXIN, MS4A10, SLC3A1, WEE2, IGFBP1, SLC22A10, CTD-2114J12.1, RP11-15G8.1, AC011233.2, MIA2, MILR1, GPLD1, SCN3B, GOLGA6L4, NPFFR1,
HYAL1, ACMSD, OR4F6, GBA3, CLDN2, LRRC2, OACYLP, RFX4, ZNF674, ING1, DNM1P46, SAG, RP11-111M22.2, ABCG5, ZNF7, AC008132.13, OR7E87P, PATE4, CTB-14A14.2, PPP5D1P, LIPT1, MORN3, TCEANC2, UPP2, PCDHB1

Transcription factor: HNF4A (hepatocyte nuclear factor 4 alpha)
